microRNA set: GO0031730 ccr5 chemokine receptor binding
Species: Mus musculus
Database: miEAA, miRWalk GO mature

microRNAs (8):
mmu-miR-19b-3p, mmu-miR-17-5p, mmu-miR-106a-5p, mmu-miR-93-5p, mmu-miR-146a-5p, mmu-miR-20a-5p, mmu-miR-106b-5p, mmu-let-7b-5p
